Organism: Homo sapiens
Source: Enrichr library PFOCR Pathways 2023
Set type: genes read from a pathway figure of a published paper
Resource: https://pfocr.wikipathways.org/

Genes (9):
BRAF, F2, INS, INS2, JUN, PC, PCX, PTEN, PXN

Gene list: PMC6580974 F9
Study: PMC6580974
